GO term: interleukin-27 binding
Species: Macaca mulatta
Database: Gene Ontology annotations
Description: Binding to interleukin-27.
Identifier: GO:0045513
Synonyms: IL-27 binding
Parent terms: is a interleukin-17 binding
Aspect: molecular function
Evidence codes: IEA electronic annotation

Genes annotated directly (1):
- IL12A (interleukin 12A): enables, IEA
